Organism: Homo sapiens
Source: Harmonizome dataset HMDB Metabolites of Enzymes
Set type: metabolite
Association: protein-metabolite associations by manual literature curation
Measurement: association by literature curation

Genes (34):
- MOGAT2 (monoacylglycerol O-acyltransferase 2)
- LIPE (lipase E, hormone sensitive type)
- MOGAT1 (monoacylglycerol O-acyltransferase 1)
- LIPC (lipase C, hepatic type)
- P4HB (prolyl 4-hydroxylase subunit beta)
- APOA4 (apolipoprotein A4)
- PNPLA4 (patatin like domain 4, phospholipase and triacylglycerol lipase)
- DGAT2 (diacylglycerol O-acyltransferase 2)
- LPL (lipoprotein lipase)
- LIPA (lipase A, lysosomal acid type)
- CD36 (CD36 molecule (CD36 blood group))
- APOC3 (apolipoprotein C3)
- LIPG (lipase G, endothelial type)
- APOB (apolipoprotein B)
- PNLIPRP1 (pancreatic lipase related protein 1)
- PNPLA3 (patatin like domain 3, 1-acylglycerol-3-phosphate O-acyltransferase)
- CPT1A (carnitine palmitoyltransferase 1A)
- CEL (carboxyl ester lipase)
- SLC27A1 (solute carrier family 27 member 1)
- MGLL (monoglyceride lipase)
- MTTP (microsomal triglyceride transfer protein)
- APOA1 (apolipoprotein A1)
- PNLIP (pancreatic lipase)
- CES1 (carboxylesterase 1)
- MOGAT3 (monoacylglycerol O-acyltransferase 3)
- CPT1B (carnitine palmitoyltransferase 1B)
- DGAT1 (diacylglycerol O-acyltransferase 1)
- LIPF (lipase F, gastric type)
- APOA5 (apolipoprotein A5)
- CETP (cholesteryl ester transfer protein)
- PNLIPRP2 (pancreatic lipase related protein 2 (gene/pseudogene))
- CPT2 (carnitine palmitoyltransferase 2)
- APOE (apolipoprotein E)
- PLB1 (phospholipase B1)

Gene list: TG(20:2n6/16:0/20:4(5Z,8Z,11Z,14Z))
Link: http://www.hmdb.ca/metabolites/HMDB53292
